Organism: Homo sapiens
Source: Harmonizome dataset CCLE Cell Line Gene CNV Profiles (part 2 of 2)
Set type: cell line
Association: gene-cell line associations by copy number variation of gene across cell lines
Measurement: copy number variation by microarray

High copy number, continued:
GPRASP2, GPRASP1, ARMCX5-GPRASP2, GPRASP3, MAP6D1, MGC16142, RBM48, MIR4290, MIR4515, TM6SF1, OR13D1, LOC286370, S1PR3, LOXL1-AS1, LOXL1, LOC286367, LOC286238, NXNL2, MIR4289, OR13C9, NIPSNAP3A, NIPSNAP3B, LOC100128714, BAIAP2L1, RPLP1,
KIF23, ANP32A-IT1, MIR4312, LRRD1, GATAD1, RNF128, ANKIB1, GOLGA6L4, KRIT1, PEX1, CORO2B, ACSBG1, LOC100507537, EWSAT1, ACSL4, LOC158434, LOC440300, GOLGA6L1, GOLGA2P7, DNAJA4, SKIC8, AP4E1, DCAF13P3, XIST, MIR374A,
MIR374B, MIR421, MIR374C, ZCCHC13, MIR545, SLC35D2, GOLGA6B, ARIH1, SAMD9L, HYKK, MCCC1, DCUN1D1, HSD17B3, CHRNA5, PSMA4, ACTL7B, ACTL7A, LAMP2, NALF2, PJA1, C15orf61, IQCH-AS1, HNRNPH2, GLA, FSD1L,
IQCH, RTL5, FLJ44635, PIN4, ERCC6L, ELP1, ATP11B, SPATA31C2, IREB2, FRRS1L, TMEM245, ST20-AS1, MTHFS, ST20-MTHFS, ST20, MKRN3, MIR4508, CKS2, MIR3153, SECISBP2, MYO9A, CDK20, SHC3, SMURF1, NKAP,
TXN, NFIL3, ALG3, VWA5B2, MIR1224, CAMK2N2, LARP6, THAP10, ECE2, MIR3910-1, MIR3910-2, DLX5, CYLC2, PEX5L, DLX6, DLX6-AS1, GABPB1-IT1, MIR4712, GABPB1-AS1, GABPB1, SHOX2, RSRC1, CELF6, IARS1, KLHL24,
SDHAF3, FEM1B, PKM, PARP6, SLC46A2, ITGA11, RAB9B, PSMD10, LPAR1, EPB41L4B, PWRN1, LOC253044, NR2E3, MAGEF1, EPHB3, VPS8, LINC00092, ADPGK, BBS4, UNQ6494, LOC100129316, OTOL1, LINC00597, RAB40AL, TCEAL6,
LINGO1, BEX5, LINC00630, SEM1, SENP8, NXF5, TCEAL2, ZMAT1, BEX1, ARMCX6, ARMCX1, LOC100507346, HTR3C, LAMP3, PSTPIP1, SNORD66, C15orf40, RAMAC, CHRD, THPO, HEPACAM2, BTBD1, CLCN2, FAM131A, POLR2H,
SPESP1, KCNAB1-AS2, AUH, PAQR5, TFPI2, SLC33A1, GNGT1, ANP32A, LINC00475, LOC100128076, TBC1D8B, MUSK, C3orf70, GABBR2, SPTLC1, CRABP1, CDH10, B3GNT5, LOC158435, CSTF2, TRIM59, MINAR1, NEXMIF, JPX, SLC16A2,
CHRNA3, CHRNB4, AAGAB, NOX1, SYTL4, TNMD, SRPX2, ADAMTS7, SNORA84, MIR3651, TRRAP, CTSH, MORF4L1, KLHL6, RPL36A-HNRNPH2, ARMCX4, BTK, RPL36A, GCNA, CXCR3, MIR184, MFSD1, CITED1, RPS4X, LXN,
ECT2, DACH2, PHKA1, HERC2P9, NOL8, BCL2A1, RARRES1, GRAMD2A, GFM1, TMED3, GADD45G, DLD, MIR4789, SSR3, KCNAB1-AS1, VPS50, SPATA16, GUSBP1, USP13, RCSD1, MRPL47, NDUFB5, ACTL6A, LINC00927, TTC14,
OMD, CCDC39, GNG11, MPZL1, MLF1, CALML4, STYXL2, GPA33, NCEH1, MAEL, LHFPL1, OR2K2, SNORD115-3, PLP1, TCEAL3, TCEAL1, TCEAL4, TMEM31, GLRA4, MORF4L2-AS1, MORF4L2, HSDL2, VSIG1, ATG4A, COL4A6,
SNORD115-4, SNORD115-6, DNAJB3P, SEMA4D, UGT1A3, ERCC6L2-AS1, ARMCX2, ARMCX3, NXF3, COL1A2, LOC100506136, ADGRB3, SMAD3, RCN2, PSMD2, EIF4G1, FAM133B, SERPINI2, POGK, TADA1, FMO9P, ARL14, SNORD115-7, LOC100134317, KPNA4,
SCARNA7, SVEP1, CRIPTO3, CHRDL1, SNORD115-8, MIR4652, MIR489, MIR653, RBM41, SNORD115-43, MIR3919, SNORD115-29, SNORD115-36, SNORD115-11, PLCH1, IQCJ, MAGEE2, TTC3P1, CALCR, YEATS2, C3orf80, IFT80, MIR15B, MIR16-2, SMC4,
RASEF, FTX, KCNAB1, SPTSSB, TSPAN6, SNORD115-10, SERTM2, RASGRF1, B3GALNT1, EFNB1, LOC646938, P2RY4, AWAT1, NLGN3, MED12, PDZD11, FOXO4, SNX12, IL2RG, CXorf65, OGT, INGX, LOC100132741, LINC00891, PPM1L,
ANKRD34C, INVS, HDAC8, SLC26A3, MPC2, C9orf153, INIP, CBLL1, TRPM7, GOLGA6L5P, MFN1, GNB4, ZNF639, LAMB1, LAMB4, CDK6, SPPL2A, BET1, ILDR2, ZNF711, TIPARP-AS1, TIPARP, AKAP14, UBE2DNL, USP8,
ZNF483, TMEM212, GMPS, ZCCHC18, LOC286437

Low copy number (1085):
SAMSN1, ZC3H12B, ATIC, APC, UBE2D3, EXOSC3, C4orf33, AGPAT2, TRMT10B, LAS1L, EBLN3P, FRMD8P1, PRDM2, MIR4476, FN1, EGFL7, BNIP1, GRHPR, MIR126, GLIS3, ZBTB5, PDZRN3, ALDH1B1, IGFBPL1, DCAF10,
TOMM5, ADAMTS1, ADAMTS5, MIR4759, GLDC, ECE1, ZC4H2, FAXC, SH3BGRL2, LINC00317, LINC00308, ADH1C, LOC339622, MIR155, LINC00515, LINC00158, MIR155HG, MRPL39, ATP5PF, GABPA, LINC00320, RRAGA, SCARNA8, SNAPC3, RPS6,
PLIN2, DENND4C, SLC25A51, ZCCHC7, D21S2088E, CYYR1, FBXO10, EDA2R, KCNQ1, JAM2, POLR1E, VEPH1, DPYD, HAUS6, CER1, DMAC1, INSL4, RLN2, ZPBP, MIR223, SPIN4, MID2, FAM74A1, ACER2, MIR3152,
APP, LINC01235, ZDHHC21, TMEM254-AS1, SCAP, DNAJB11, FRMPD1, AMER1, LDLR, ASB12, MIR1468, LINC01278, MTMR8, ARMC3, ZNF595, PSIP1, MPDZ, INSL6, RBM11, HSPA13, MOB2, EYA1, MIR101-2, ZNF718, TTC39B,
GLIS3-AS1, LINC00583, SFRP5, ZFYVE27, MIR4439, TYRP1, LIPI, ARHGEF9, RTL10, HEPH, VSIG4, GNB1L, MIR125B2, MIRLET7C, MIR99A, BTG3, LINC03147, C21orf91-OT1, SAMSN1-AS1, LOC388813, PLPP6, CCDC171, LOC389705, FAM95C, DAPL1,
FAM74A4, CDC37L1, PUM3, VLDLR, KCNV2, VLDLR-AS1, C21orf91, CAMTA1, LINC01549, CXADR, ABCC13, TMPRSS15, KAZN, NRIP1, ARHGAP24, RIMS1, SMARCA4, FAM201A, ANKRD20A1, RLN1, UHRF2, IL33, RANBP6, MIR4665, TPD52L3,
MLANA, ERMP1, PRUNE2, ANKRD18A, CD274, LURAP1L, DOCK10, BRD10, PDCD1LG2, RIC1, MSN, RPL23AP53, CTF1, FBXL19-AS1, BCL7C, MIR762, HSD3B7, STX1B, MIR4519, ORAI3, FBXL19, SETD1A, STX4, SPATA6L, OR4C3,
OR4A47, MIR99AHG, OR4B1, OR4X1, OR4X2, OR4S1, AGBL2, FNBP4, CLUHP3, ZNF646, ZNF668, CCSER1, DOCK8-AS1, CNTLN, SHB, MIPEPP3, PTPMT1, KBTBD4, FAM180B, NDUFS3, C1QTNF4, MTCH2, AHSP, YBX3P1, ZNF843,
COX6A2, PYDC1, PRSS53, VKORC1, ADAMTSL1, DMRT2, TRIM49B, TRIM51G, ZXDB, SPIN2A, OR4C45, LOC100507205, NUP160, CDCA7L, PLGRKT, MIR129-2, HNRNPKP3, MIR670, API5, ZNF629, ITGAD, ITGAX, ARMC5, TGFB1I1, SLC5A2,
PYCARD, TRIM72, SNORD67, MIR5582, SEC14L1P1, C11orf96, HSD17B12, BCKDK, ACCS, CSTPP1, OR4C13, OR4C12, DMRT3, SLC1A1, C5orf58, MIR378E, ZNF764, DCTPP1, ZNF771, RFX3, NFIB, CELF1, LRP4-AS1, TTC17, FUS,
LOC730183, SNORA30, FBRS, SRCAP, LOC100862671, ITGAM, RUSF1, PRSS8, PRSS36, KAT8, CREB3L1, CHRM4, DGKZ, MIR4688, MDK, NR1H3, ACP2, RAPSN, PSMC3, MYBPC3, MADD, ZNF267, DDB2, PACSIN3, ARFGAP2,
RARS1, FBLL1, MIR103A1, MIR103B1, PANK3, EXT2, ACCSL, FOLH1, MIR3912, DMRT1, TRIM64C, UBQLN2, ZXDA, VCF2, SPIN2B, PAGE2, PAGE5, USP51, MAGEH1, MIR4536-1, PAGE3, FOXR2, SPDL1, NCAM2, SEPHS2,
MIR4518, ZNF747, TBC1D10B, SEPTIN1, MYL11, ZNF785, ZNF688, ZNF689, ZNF48, LOC613037, GDPD3, MAPK3, CD82, POTED, CKAP5, ZNF408, MIR3973, FJX1, PHKG2, RNF40, CFAP119, KRABD5, MIR3160-1, MIR3160-2, SLC39A13,
CLCNKA, ALKBH3-AS1, ALKBH3, SLC24A2, MIR218-2, ALX4, SAXO1, NPM1, LOC646813, LINC01366, FGF18, ALAS2, GLI3, PAGE2B, FOXI1, RRAGB, FREY1, PEX16, LARGE2, CD2BP2, MAPK8IP1, ZNF768, ITGAL, CORO1A, YPEL3,
ISL2, TLCD3B, FIMP1, ALDOA, TBX6, PPP4C, RAG1, RAG2, F2, ARHGAP1, TRAF6, SLC35C1, CRY2, CDKN2A-AS1, PRR14, CD19, NFATC2IP, MIR4517, RABEP2, SPNS1, LAT, SH2B1, LOC100289092, ATP2A1, CHODL,
LRP4, SYT13, TLX3, KCNMB1, KLF8, TRO, PFKFB1, SNORA11, ZAN, SPIN3, UQCRBP1, FAAH2, MTRNR2L10, CCDC148, ATXN2L, TUFM, MIR4721, C16orf54, KIF22, MAZ, PRRT2, ZG16, FREM1, CDIPTOSP, CDIPT,
PAGR1, MVP, SEZ6L2, ASPHD1, KCTD13, TMEM219, SLC5A12, CSTF3-DT, CSTF3, MIR3156-3, ATG13, C11orf91, TRIM44, LIN7C, BBOX1, CCDC34, BDNF-AS, RRN3P2, TP53I11, SMG1P5, LINC02716, EIF1AX, RPS6KA3, SCARNA9L, MIR23C,
MAP7D2, PDHA1, MIR1343, LOC100507384, ELF5, PAX6, LOC221122, AK3, FIBIN, EIF3M, RCN1, DEPDC7, GNL3L, ITIH6, MAGED2, APEX2, LCP2, FBXO3, MIR585, QPRT, SPN, HIRIP3, HIPK3, LINC00294, HARBI1,
AMBRA1, USP25, BDNF, GABRP, CAT, CXorf58, ZFX-AS1, SUPT20HL2, SUPT20HL1, ZFX, EIF2S3, SAT1, CBLL2, YY2, MBTPS2, SMPX, PHEX-AS1, KLHL34, CNKSR2, LOC729609, WWC1, CCDC73, PRRG4, PAX6-AS1, TSR2,
FGD1, LMO2, NAT10, C16orf82, GSTT4, RPL26L1, LOC100268168, MUC15, FSHB, ARL14EP, DUSP1, SLC7A5P1, PPIH, KIAA1549L, IL27, CLN3, APOBR, NUPR1, IL21R-AS1, FLJ21408, COMMD9, MIR610, RIMKLA, SBK1, CD44,
FBXW11, ARX, SCARNA23, PRDX4, PTCHD1, KLHL15, APOO, DDX53, PHEX, SMS, BCLAF3, APIP, PRDM11, RUMY2, PIP4P2, BNC2, MIR4661, TCP11L1, QSER1, WNK3, CAPRIN1, RANBP17, IMMP1L, ZMYND12, PPCS,
CYP2A6, RNU6-16P, KCNA4, SNORA74B, IFTAP, CREBRF, DCDC1, SGF29, SULT1A2, PAMR1, LGR4, KIF18A, HIVEP1, LRRC69, CNBP, MAGEB6, CHST1, SLC26A7, EHF, H2BP1, FCGR1BP, RAB43, ISY1, ISY1-RAB43, NECAB1,
OTUD6B, CALB1, PHF21A, RIPK2, FAM120C, LOC641367, ZNF100, RBM10, NDUFB11, UBA1, INE1, USP11, CDK16, ZNF493, LINC00664, XPO6, YBX1, LOC100129924, SVBP, ERMAP, C1orf50, P3H1, CLDN19, ERGIC1, DOC2A,
INO80E, PPP4R3C, KDM8, RCL1, NSMCE1, PTPRJ, TASL, LOC642929, SH3PXD2B, MAGEB18, VENTXP1, AQP7P3, PDHX, TMEM64, C8orf88, ZNF430, DECR1, NBN, DMAP1, EFCAB9, UBTD2, KIF2C, TMEM53, SSX5, SNORA11C,
ARAF, CFP, CDKN2A, CCDC30, OR51A4, RLF, CAP1, TMCO2, ZNF708, ZNF691, ATP6V0E1, SLC1A2, DCAF8L1, MAGEB10, LOC441601, ZNF714, ZNF431, GTF3C1, IL21R, UROD, GUCA2B, TSPAN18, OSGIN2, POLA1, CPNE3,
RMDN1, ATP6V0D2, NEURL1B, MIR5584, DCAF4L2, TTTY5, RBMY2FP, MPPED2, ZNF43, SNORD46, SNORD55, SNORD38B, SNORD38A, RPS8, E2F5, RBIS, RIBC1, SLC38A5, MIRLET7F2, MIR98, SSX3, HSD17B10, FTSJ1, HUWE1, EBP,
PORCN, SMC1A, MAGED1, GSPT2, TSPYL2, GPR173, LINC01545, RGN, ZNF157, TIMP1, MIR4769, JADE3, ZNF41, SYN1, ELK1, ZNF182, MIR221, MIR222, HYI, CDC20, MED8, MPL, ELOVL1, COL9A2, ZMPSTE24,
PPT1, ZNF738, TIE1, CFAP57, TMEM125, EBNA1BP2, CFAP144, C1orf210, CCDC24, SLC6A9, TAOK2, MAGEB2, MAGEB3, MAGEB1, MAGEB4, FANCF, HAPSTR1, GK, TAB3, CCDC179, GAS2, HECTD3, GUCA2A, PDK3, PSKH2,
PHKA2-AS1, PHKA2, WWP1, CA1, CA3, CA2, MIR3180-4, ZNF208, CA13, EIF2B3, DYNLT4, BTBD19, PLK3, BEST4, ARMH1, WT1, GAGE5, GAGE4, GAGE13, GAGE8, FOXP3, PPP1R3F, GAGE7, GAGE12I, GAGE12J,
GAGE12F, GAGE2D, GAGE2E, GAGE2A, GAGE2B, GAGE2C, GAGE12C, GAGE1, GAGE6, CCDC22, GAGE12H, GAGE12B, GAGE12D, GAGE12E, GAGE12G, WDR13, TBC1D25, RBM3, CACNA1F, SSX7, SPANXN5, XAGE5, XAGE3, RP2, ZNF674-AS1,
UXT, UXT-AS1, CXXC1P1, ZNF674, MFSD2A, SZT2, SLC2A1-DT, NDUFS5, ATF7IP2, ERCC4, EDN2, DCAF8L2, BCAR4, KLF17, AKR1A1, MMACHC, PRDX1, CCDC163, LINC01144, HPDL, MUTYH, TOE1, CITED4, DEXI, FTHL17,
ZNF676, NR0B1, SVIP, ACOT9, LRRCC1, ZNF684, ZFP69B, FAM47B, METTL15, SKINT1L, SCMH1, SLFNL1, CTPS1, SLFNL1-AS1, CD59, FOXJ3, TRAM1, RRN3, TRIT1, MYCL, HEYL, BMP8A, SNORA55, CCNB3, SYP,
GPKOW, WDR45, KDM5C, PLP2, PQBP1, PRICKLE3, TIMM17B, ERAS, PIM2, SLC35A2, PCSK1N, GATA1, MAGIX, GLOD5, WAS, SUV39H1, SSX1, SSX8P, CHST7, SLC2A1, ABTB2, NUBP1, TVP23A, B4GALT2, MACF1,
MIR4718, PDILT, LYRM1, ANKS4B, ABCA15P, CRYM, TNFRSF17, EMP2, F2RL3, ZP2, LDAF1, SIN3B, DLEU2L, MIR193B, MIR365A, BFAR, MPV17L, NR2F6, OCEL1, MOSMO, TMC7, ITPRIPL2, COQ7, VWA3A, MIR484,
MRPL34, USHBP1, USE1, DDA1, GTPBP3, ANO8, ANKLE1, BABAM1, ABHD8, ZC3H7A, SLC17A6, ANO5, SULT1A1, IFI30, PIK3R2, TMEM186, UQCRC2, CCP110, GDE1, VPS35L, CLEC19A, MVB12A, BST2, TMC5, H2AP,
PLVAP, NXNL1, RSL1D1, DYNLT3, XK, SH3KBP1, INSYN2B, MKNK1-AS1, KNCN, SMAP2, MAGEB16, MAP1S, RPL18A, JAK3, SNORA68, PGLS, SLC27A1, PRDM14, MIR3188, JUND, LRRC25, MIR3189, GDF15, RS1, CDKL5,
PGPEP1, LSM4, L1TD1, CNGB3, KCNQ4, NFYC-AS1, MIR30C1, MIR30E, H2BC8, H2AC8, UMOD, WT1-AS, PTCH2, KRABD4, UNC13A, PPIE, ARTN, PABPC4, ATP6V0B, ARL6IP1, NASP, CCDC17, SMG1, MIR502, MIR188,
MIR501, MIR532, DGKK, MIR362, AKAP4, MIR500A, MIR500B, MIR660, PRAF2, HDAC6, IQSEC2, NUDT11, TFE3, CCDC120, GRIPAP1, KCND1, BMP15, OTUD5, KCNN1, ZNF81, USP32P2, ARRDC2, KDM4A-AS1, KDM4A, MPV17L2,
TMEM70, ELOC, TEKTL1, CASP14, AIRIM, CDCA8, EPHA10, RSPO1, DNALI1, GNL2, USP1, ALG6, FOXD3, COG7, TM2D1, DCUN1D3, LOC81691, PTPRD, ACSM3, THUMPD1, ERI2, DNAH3, RHBDL2, MRTFB, WIZ,
MIR1470, RASAL3, PGLYRP2, ANO3, PDZD9, SYT17, ANKRD20A11P, MARF1, YRDC, C1orf122, MANEAL, MTF1, TNP2, PRM1, PRM3, PRM2, SOCS1, LITAF, STAU2-AS1, HAUS8, RPL7, LOC100130301, RDH10, LOC286190, LACTB2,
TMEM221, IL12RB1, RRN3P1, LDLRAD3, PRR5L, INSL3, B3GNT3, MEAF6, MIR5581, SNIP1, KNOP1, SLC1A6, RPS15AP10, SHF, CYBB, KLHL27, TMEM69, GPBP1L1, NIBAN3, FAM47C, MKNK1, MOB3C, TEX38, EFCAB14-AS1, ATPAF1,
BEND2, FCHO1, TMEM47, IQCN, LOC729966, EXO5, SSBP4, ISYNA1, RIMS3, LINC00534, H4C5, H4C4, H3C4, H2BC6, H2BC7, H2AC7, FLJ39080, MIR2052, GP2, CHERP, OR7A5, OR7A10, OR7C1, CCDC124, ZNF333,
C19orf44, FUNDC1, NDP, NT5C1A, SMIM7, DPH2, PPIEL, METTL22, RPS15A, NUDT10, SLC9A7, RAB3A, FAM47A, UBE2W, LY96, CIITA, SLCO5A1, TMEM114, OR1I1, SULF1, GSPT1, ANGPTL3, ATG4C, TEKT5, OR7A17,
SCNN1G, ACSM1, REXO1L1P, OR7C2, CYP4F22, CYP4F3, EARS2, GGA2, CEP20, ITGB3BP

Gene list: LUDLU1
disease: carcinoma, squamous cell (Cell Line Ontology, CLO_0007417)
